NELFA 20434984 ChIP-Seq ESCs Mouse
Mus musculus, Enrichr library ChEA 2022

Study: PMID:20434984
Set type: target genes near binding peaks of a transcription factor in ChIP experiments
Resource: https://maayanlab.cloud/chea3/

Genes (1454):
A4galt Aaas Aasdhppt Abcc10 Abcd4 Abcf1 Abcf2 Abhd11 Abhd2 Abi1 Abl2 Acaa2 Acacb Acad10 Acadm Acd Ache Acly Acot8 Acp2 Actb Actn4 Actr10 Actr5 Adam17
Adam9 Adat1 Add3 Adh5 Adi1 Adpgk Adsl Afg3l2 Agpat5 Ahctf1 Ahsa1 Akap1 Akap8l Aktip Alad Alas1 Aldh2 Aldh3a2 Aldoa Alg1 Alg11 Alg14 Alg2 Alg6 Alkbh1
Alkbh2 Alkbh5 Alms1 Amd1 Anapc4 Angel1 Angptl6 Ankfy1 Ankrd10 Ankrd11 Ankrd24 Ankrd26 Ankrd28 Ankrd39 Anln Ap1g1 Ap3m1 Apc Aplp2 Apoe Apof Appbp2 Aprt Aqr Arf1
Arf3 Arfgap1 Por Arhgap12 Arhgef18 Arhgef7 Arid4a Arid5a Arih1 Arl15 Arl4a Arl4d Arl8b Armc1 Arnt Arpc2 Arpc5l Arrdc1 Arrdc2 Arrdc3 Arsa Arvcf Asah1 Asb3 Asf1b
Asns Asph Asrgl1 Asxl2 Atad1 Atad2 Atad3a Atf2 Atf4 Atf7 Atg12 Atg4d Atm Atox1 Atp10d Atp13a1 Atp1b1 Atp1b2 Atp1b3 Atp6v0a1 Atp6v0b Atp6v0c Atp6v1b2 Atrnl1 Rad54l
Atxn10 Atxn2 Aurkaip1 Avpi1 Axin1 Azin1 B3galnt2 B3gat3 B4galt1 B4galt3 Bag4 Baiap2 Bard1 Bbs2 Bcas3 Bcdin3d Bcl10 Bcl2l11 Bcl2l12 Bclaf1 Bfar Bid Birc5 Birc6 Blcap
Blmh Bnip2 Bnip3l Bola1 Bop1 Brca1 Brca2 Brd2 Brd3 Brd8 Brip1 Bsg Bst2 Btaf1 Btbd10 Btf3 Btf3l4 Btg1 Btg2 Bub1 Bub3 Bzw1 Cab39 Cabin1 Cabyr
Cacybp Calm1 Calm2 Calr Calu Camk2d Camta1 Canx Capn7 Carhsp1 Casp8ap2 Cat Catsper2 Cbll1 Cbx1 Cbx5 Ccdc15 Ccdc43 Ccdc85b Ccdc92 Ccm2 Ccnb2 Ccnc Ccnf Ccng1
Ccng2 Ccnt1 Ccnyl1 Cct5 Cct6b Cct8 Cd164 Cd320 Cd81 Cdadc1 Cdan1 Cdc20 Cdc23 Cdc26 Cdc34 Cdc37l1 Cdc42 Cdc42bpb Cdc42ep4 Cdc42se2 Cdc5l Cdc7 Cdh1 Cdh3 Cdk10
Cdk2 Cdk2ap2 Cdk5rap1 Cdkn1a Cdkn2aip Cenpa Cenpt Cep55 Cep68 Cep72 Cep76 Cep78 Cfl1 Chchd1 Chchd2 Chek1 Cherp Chrac1 Chuk Ciapin1 Cirbp Cited2 Ckap2 Ckb Cklf
Cks2 Clcc1 Clcn3 Cldn4 Clec11a Clic4 Clk1 Clk2 Clk3 Cln8 Clspn Clta Cltc Clybl Cmtm6 Cnbp Cnih4 Cnnm3 Cnot8 Cntrob Commd1 Commd5 Copz1 Coro1b Coro7
Cotl1 Cox6b2 Coxfa4 Cpne1 Cpsf6 Crat Creb3l2 Crkl Crot Cs Csde1 Cse1l Csnk1a1 Csnk1g3 Csrp2 Ctbp1 Ctbs Ctdp1 Ctdsp1 Ctdsp2 Ctnnb1 Ctr9 Ctsb Ctsl Cttn
Cul5 Cul7 Cyb561d1 Cyb5r1 Cyb5r3 Cyc1 Cyfip1 D2hgdh Dad1 Dbnl Dbr1 Dcakd Dcp1a Dctn6 Ddb1 Ddb2 Ddhd1 Ddit3 Ddit4 Ddost Ddx11 Ddx19a Ddx21 Ddx3x Ddx5
Ddx54 Ddx56 Ddx59 Degs1 Dennd4c Denr Depdc5 Derl2 Dexi Dgcr2 Dgke Dgkq Cit Dhfr Dhodh Dhx37 Dhx9 Diablo Dicer1 Dlat Dlc1 Dap3 Dmtf1 Dmxl1 Dnaja1
Dnaja2 Dnaja3 Dnajb1 Dnajb4 Dnajb6 Dnajb9 Dnajc1 Dnajc5 Dnm1l Dnm2 Dnmt1 Dock6 Dpf2 Dpm1 Dpy19l4 Dr1 Drg2 Dus1l Dusp1 Dusp19 Dusp6 Dync1h1 Dync1li1 Dynll1 Dzip3
E2f3 E2f7 Ebpl Edf1 Eea1 Eed Eef1a1 Eef1d Eef1e1 Eef2 Efnb2 Ehmt1 Eif2b1 Eif2b3 Eif2d Eif4a1 Eif4a2 Eif4ebp1 Eif4ebp2 Eif4enif1 Eif4g2 Eif5b Elk4 Eml4 Eno1
Epc1 Epha2 Ephb3 Ephb4 Eps15l1 Ercc3 Ercc5 Ercc6 Erich1 Erp29 Errfi1 Esco2 Esf1 Espl1 Espn Etfb Etfdh Etv5 Exoc3 Exoc8 Exosc2 Exosc4 Exosc8 F11r F2rl1
Faf1 Faim Fanca Fancm Farsa Fastk Fbxl15 Fbxl18 Fbxo22 Fbxo27 Fbxo30 Fbxo46 Fbxo5 Fchsd1 Fchsd2 Fdft1 Fech Fem1c Fgf4 Fgfr1 Fibp Fip1l1 Fkbp1a Fkbp2 Fkbp3
Flcn Fn1 Fnbp1 Fnbp4 Fpgs Fscn1 Fth1 Fuca1 Fus Fxn Fyttd1 Fzd5 Fzd7 G3bp2 Gab1 Gabbr1 Gabpb2 Gadd45a Gadd45b Gadd45gip1 Gak Gal3st4 Galnt10 Gan Ganc
Gapdh Gart Gbx2 Gcsh Gemin4 Gemin5 Gemin6 Gfod2 Gfpt2 Gga2 Ggcx Ggps1 Gins4 Gldc Glg1 Glmn Glod4 Gls Gls2 Glul Gmcl1 Gmps Gnai3 Gng7 Gnl3 Golga1
Golga7 Got1 Gpbp1l1 Gpsm2 Gpt2 Gpx1 Gpx4 Grpel2 Gspt1 Gtf2a1 Gtf2a2 Gtf2b Gtf2f1 Gtf3c1 Gtf3c2 Hax1 Hcfc1r1 Hdac10 Hddc2 Hells Hes1 Hes6 Hexb Hexim1 Hibadh
Hif1a Hif1an Hif3a Hint1 Hirip3 Hmga1 Hmgb1 Hmgb2 Hmgcl Hmgcr Hmgn1 Hmox1 Hnrnpu Hook2 Hook3 Hs2st1 Hsp90aa1 Hsp90ab1 Hsp90b1 Hspa2 Hspa4 Hspa5 Hspa8 Htra2 Hyou1
Iars2 Idh1 Idi1 Ier2 Ier3 Ier5 Ier5l Ifi30 Ifrd1 Ilf2 Immt Impa2 Impdh2 Ing1 Ing2 Ing5 Insig1 Ints2 Ints5 Ints6 Ints8 Ipmk Ipo7 Ipp Ippk
Iqcc Iqck Iqgap1 Irak4 Iscu Isyna1 Itgae Itpkb Itpkc Itpr1 Jag1 Jak1 Josd1 Jtb Junb Jund Jup Kazald1 Kcnk5 Kctd18 Khdrbs1 Kif11 Kif13a Kif23 Kif5b
Kit Klf10 Klf2 Klf5 Klf6 Klf7 Klhl11 Klhl20 Klhl21 Klhl24 Klhl26 Klhl28 Kpna1 Kpna2 Kpna4 Kri1 L2hgdh Lamp2 Laptm4a Lats1 Leng8 Leprot Lias Lima1 Limk2
Lin7c Lin9 Lrch3 Lrpap1 Lrrc1 Lrrc28 Lrrc56 Lrrc57 Lsm14a Lsm2 Luc7l Luc7l2 Luzp1 Lyrm7 Mad1l1 Mad2l1 Mad2l1bp Mageb3 Man2b1 Map2k1 Map2k2 Map3k3 Mapk1 Mapk14 Mapk15
Mapk6 Mapkapk5 Marcksl1 Mastl Mat2a Matr3 Mbd3 Mbtps1 Mcl1 Mcm10 Mcm6 Mcph1 Me2 Mecr Med25 Med4 Megf9 Mettl4 Mettl6 Mettl8 Mex3c Midn Mif Mif4gd Minpp1
Mlf2 Mlh1 Mllt11 Mlxip Mmaa Morc3 Mpg Mphosph10 Mphosph6 Mpnd Mpp7 Mpzl1 Mrpl1 Mrpl12 Mrpl13 Mrpl15 Mrpl17 Mrpl18 Mrpl2 Mrpl28 Mrpl32 Mrpl37 Mrpl4 Mrpl40 Mrpl41
Mrpl49 Mrpl9 Mrps12 Mrps18b Mrps2 Mrps25 Mrps26 Mrps33 Msh2 Msh6 Msra Msto1 Mtch1 Psap Mtf2 Mtfmt Mtfr1 Mthfsd Mtif2 Mtmr4 Mtmr7 Mtr Myh10 Myh9 Myl6 Myo10
Mysm1 Naca Nadk Nanp Nap1l4 Napa Nars2 Nasp Nat9 Nbr1 Ncaph Ncdn Nck1 Nckipsd Ncoa3 Ncor1 Ncstn Ndel1 Ndfip1 Drg1 Ndufa12 Ndufa13 Ndufa5 Ndufa6 Ndufb6
Ndufb8 Ndufc1 Ndufs1 Ndufs7 Necap1 Necap2 Nek1 Nek8 Net1 Nfat5 Nfatc2ip Nfe2l2 Nfkbiz Nfrkb Nfs1 Nfyb Nhej1 Nherf1 Nipa2 Nipsnap3a Nit1 Nmb Nmd3 Nme4 Nme6
Nob1 Nodal Nol10 Nol11 Nol9 Notch4 Npc2 Npm1 Nptx2 Sf1 Nrbp1 Nsf Nsun3 Nsun4 Nsun5 Nucleolin Nudt16l1 Nudt6 Nudt8 Nufip2 Nup107 Nup160 Nup54 Nup93 Nxf1
Nxt1 Ociad1 Ogdh Ogg1 Opa3 Opn3 Ormdl3 Osbpl11 Ostm1 Otub1 Otud4 Ovca2 P4ha1 P4hb Pa2g4 Pabpc1 Pafah1b1 Paics Paip2 Pank1 Papolg Parp1 Paxip1 Pcf11 Pcgf3
Pcmt1 Pcmtd1 Pcna Pcnp Pcyox1 Pcyt2 Pdap1 Pdcd2 Pdcl3 Pdhx Pdia6 Pdlim5 Pdlim7 Pdrg1 Pdss2 Pebp1 Peli1 Pelp1 Pex10 Pex12 Pex6 Pfkl Pgam5 Pgd Pigf
Pgm3 Pgrmc1 Phpt1 Phtf1 Pias1 Pign Pigs Pigx Pih1d1 Pik3c2a Pik3r2 Pim3 Pin1 Pip5k1c Pisd Pitpnb Pitrm1 Plekhf1 Plekhg2 Plekhm1 Plscr3 Pmaip1 Pmf1 Pms1 Pnn
Pnp Pnpla2 Pnpla8 Pnrc1 Pofut2 Pold2 Poldip3 Pole2 Pole4 Polg2 Polh Poli Polr2a Polr2d Polr2g Polr2j Polr2k Polr3b Polr3d Polr3g Polr3h Pomt1 Pop5 Ppa1 Ppcdc
Ppfia3 Ppia Ppib Ppie Ppil2 Ppil4 Ppm1b Ppm1d Ppm1g Ppp1ca Ppp1cb Ppp1r12a Ppp1r8 Ppp2ca Ppp2r1b Ppp2r5a Ppp2r5d Ppp4c Prc1 Prdx1 Prdx3 Preb Prim2 Prkaca Pkd1
Prnp Prodh Prpf3 Prpf38a Prpf38b Prpf40a Prpf6 Prrg2 Cap1 Prx Psma4 Psma6 Psma7 Psmb1 Psmb2 Psmb3 Psmb4 Psmb6 Psmc4 Psmd11 Psmd12 Psmd2 Psmd3 Psmd4 Psmd5
Psmd7 Psmd8 Psme3 Psme4 Pspc1 Psph Pstk Ptbp1 Ptcd2 Pten Ptges3 Ptma Ptpn12 Ptpn2 Pttg1 Pttg1ip Pygb Qrich1 Rab10 Rab11fip1 Rab1b Rab21 Rab33b Rab35 Rab3gap1
Rab8a Rabepk Rabggta Rabggtb Rabif Rad17 Rad23a Rad50 Rad51c Rad54l2 Rad9b Raf1 Ranbp1 Ranbp10 Ranbp6 Rapgef6 Rasl11b Rassf1 Rassf3 Rassf7 Raver1 Rb1cc1 Rbbp6 Rbbp7 Rbl1
Rbm14 Rbm25 Rbm26 Rbm34 Rbm38 Rbm39 Rbm6 Rbm7 Rbm8a Rc3h2 Rcc1 Rcl1 Rcn2 Recql4 Rfc3 Rfesd Rfk Rfwd3 Rfx3 Rgmb Rgs9bp Rhbdd2 Rhbdf2 Rhot2 Rint1
Rnaseh1 Rnaseh2a Rnf10 Rnf111 Zfp36 Rnf146 Rnf149 Rnf25 Rnf34 Rnf4 Rnf8 Rnpc3 Rnps1 Rpa1 Rpap1 Rpe Rpl10a Rpl11 Rpl12 Rpl13 Rpl13a Rpl19 Rpl21 Rpl22l1 Rpl23
Rpl23a Rpl26 Rpl27a Rpl28 Rpl3 Rpl37 Rpl41 Rpl6 Rpl7l1 Rpl8 Rplp2 Rpp25 Rps11 Rps12 Rps13 Rps15 Rps18 Rps2 Rps20 Rps21 Rps24 Rps26 Rps27 Rps27a Rps27l
Rps28 Rps3 Rps6 Rps6kb1 Rps8 Rps9 Rraga Rras2 Rrm2 Rrm2b Rrn3 Rsbn1 Rsbn1l Rsl1d1 Rtn3 Rtn4 Sac3d1 Sacs Sae1 Samd8 Sart1 Saxo6 Sbds Sbf1 Scarb1
Sclt1 Sdc4 Sdf2l1 Sdha Sdhc Sdhd Sec22a Sec23ip Sec61a1 Sec61a2 Sec61g Senp8 Sephs2 Serac1 Sergef Serinc3 Serinc5 Sertad1 Sesn2 Setd4 Setd5 Setd6 Setdb2 Setx Sf3b1
Sf3b3 Sf3b4 Sfpq Sft2d2 Sgta Sh3bp4 Sh3gl1 Shf Sin3b Sipa1 Slain2 Slbp Slc12a7 Slc16a1 Slc19a1 Slc1a4 Slc1a5 Slc20a1 Slc22a7 Slc25a10 Slc25a11 Slc25a15 Slc25a28 Slc25a3 Slc25a39
Slc25a4 Slc25a41 Slc29a3 Slc2a1 Slc2a3 Slc2a8 Slc30a5 Slc30a6 Slc30a9 Slc31a1 Slc33a2 Slc35a1 Slc35e3 Slc38a2 Slc39a1 Slc39a6 Slc3a2 Slc41a1 Rft1 Slc5a3 Slc5a6 Slc7a5 Slc7a6os Slc9a1 Slc9d1
Sltm Smad4 Smarca5 Smarcc1 Smc3 Smg5 Smtn Smurf2 Smyd3 Snai3 Snap23 Snapc1 Snf8 Snip1 Snrpd2 Snrpg Snx30 Snx6 Acat2 Socs3 Sod1 Sos1 Sox12 Spag5 Spc25
Spcs2 Spg7 Sphk2 Spint2 Spr Sqstm1 Sra1 Add1 Srgap2 Srp14 Srp19 Ssb Ssbp1 Ssna1 St13 St3gal2 St6galnac4 Stard3nl Stard5 Stard7 Stau1 Stim2 Stip1 Stk4 Stmn1
Stt3b Stub1 Stx12 Stx1a Stxbp4 Styxl1 Sub1 Sumf2 Sumo1 Supt5 Surf4 Surf6 Swap70 Synj2bp Synpo2l Taf12 Taf13 Taf15 Taf2 Taf5 Taf5l Taf6 Taf7 Tagln2 Taok1
Tatdn1 Tax1bp1 Tbc1d10a Tbc1d13 Tbc1d20 Tbc1d7 Tbl2 Tbl3 Tcf4 Terf1 Terf2 Tex10 Tex19.1 Tex2 Tfam Tfrc Tgds Tgoln2 Thap2 Thap7 Thnsl1 Thoc5 Thop1 Thumpd3 Tial1
Tigd3 Tipin Tjp2 Tk2 Tkt Tle4 Tm9sf2 Tmco1 Tmed1 Tmed4 Tmed5 Tmed9 Tmem129 Tmem135 Tmem14c Tmem165 Tmem19 Tmem65 Tmem68 Tmem87b Tmem97 Tmf1 Tmsb10 Tmsb4x Tmtc1
Tnfrsf12a Tnpo3 Tnrc6c Tob1 Tob2 Toe1 Tomm34 Top1 Top2a Topbp1 Topors Tor1a Tor1aip1 Tor1b Tpcn1 Tpi1 Tpmt Tpst2 Tra2a Traf4 Traf7 Trap1 Trim11 Trim24 Trim28
Trim33 Trim35 Trim6 Trip10 Trrap Trub2 Tsc2 Tsc22d1 Tsg101 Tspan31 Tst Ttk Ttc19 Ttc27 Ttc32 Ttc9c Ttl Tuba4a Tubb6 Tubgcp5 Txlna Txnip Txnl1 Tyw1 Uap1l1
Ubap1 Ubap2 Ubb Ubc Ube2a Ube2c Ube2g1 Ube2n Ube2t Ube2z Ubl7 Ubr1 Uchl1 Ucp2 Ugdh Ugp2 Ulk1 Umps Unc13a Upf1 Upf3a Uqcrb Uqcrc1 Uqcrc2 Uros
Usp10 Usp2 Usp32 Usp33 Usp42 Usp45 Usp5 Usp53 Usp8 Uspl1 Utf1 Utp6 Vac14 Vamp1 Vapa Vars2 Vcl Vcpip1 Vdac1 Vdac2 Vegfa Vps25 Vps26b Vps35 Vps39
Vps72 Wdhd1 Wdr1 Wdr55 Wdr77 Wipi1 Wipi2 Wnk1 Wsb1 Wtap Wwc2 Wwox Wwp1 Wwp2 Xpc Xpo1 Xpot Rad51 Xrcc3 Yars2 Ybx1 Yeats4 Ykt6 Ylpm1 Ywhae
Ywhag Ywhah Ywhaq Zbed4 Zbtb24 Zbtb26 Zbtb37 Zbtb7c Zbtb9 Zc3h8 Zcchc10 Zcchc8 Zcchc9 Zdhhc5 Zdhhc6 Zfand2a Zfand2b Zfand5 Zfp36l1 Zfp36l2 Zfp41 Zfyve16 Zgpat Zmym1 Zmynd19
Znrf3 Zrsr2
